severe COVID-19
Rattus norvegicus, Rat Genome Database disease ontology annotations

A COVID-19 that is characterized by any of (1) Oxygen saturation < 90% on room air, (2) Respiratory rate > 30 breaths/min in adults and children > 5 years old, ≥ 60 breaths/min in children < 2 months old, ≥ 50 in children 2–11 months old, and ≥ 40 in children 1–5 years old, or (3) signs of severe respiratory distress (accessory muscle use, inability to complete full sentences, and, in children, very severe chest wall indrawing, grunting, central cyanosis, or presence of any other general danger signs.

Identifier: DOID:0081013
Synonyms: severe COVID19; severe SARS-CoV-2 infection
Parent terms: is a COVID-19
Evidence codes: ISO sequence orthology

Genes annotated directly (12):
- Ace (angiotensin I converting enzyme): ISO from ClinVar PMID:12832683
- Hbb-b1 (hemoglobin, beta adult major chain): ISO PMID:38296292
- Vdr (vitamin D receptor): susceptibility, ISO PMID:35861117
- Adam33 (ADAM metallopeptidase domain 33): ISO from ClinVar
- Tlr7 (toll-like receptor 7): ISO PMID:33780352; ISO PMID:39861824 | susceptibility, ISO PMID:38868379
- Ifih1 (interferon induced with helicase C domain 1): ISO from ClinVar PMID:19264985
- Tbk1 (TANK-binding kinase 1): ISO from ClinVar PMID:25741868
- Ticam1 (TIR domain containing adaptor molecule 1): ISO from ClinVar PMID:28492532
- Tlr3 (toll-like receptor 3): ISO PMID:39861824
- Mir320a (microRNA 320a): severity, ISO PMID:34638691
- Tlr8 (toll-like receptor 8): ISO PMID:39861824 | sexual dimorphism, ISO PMID:38868379
- Chrna5 (cholinergic receptor nicotinic alpha 5 subunit): ISO from ClinVar PMID:18618000

Shown not to apply (2):
- Gc (vitamin D binding protein): no association, ISO PMID:35861117
- Vdr : no association, ISO PMID:35861117
